lobar bronchus vascular element
Mus musculus, Alliance of Genome Resources curated wild-type expression

Identifier: EMAPA:36006
Parent terms: is a lung vascular element; part of lobar bronchus
Child terms with annotated genes: left lung lobar bronchus vascular element (1); right lung lobar bronchus vascular element (1)
Aspect: anatomical structure

Genes expressed here (1):
- Acta2 (actin alpha 2, smooth muscle, aorta): (TS25, immunohistochemistry) PMID:10457010

Further genes annotated to more specific terms (1):
- Pecam1 (platelet/endothelial cell adhesion molecule 1)
